Organism: Homo sapiens
Source: Enrichr library Rummagene kinases
Set type: gene sets mined from supplementary tables of open-access papers
Resource: https://rummagene.com/

Genes (11):
- NPSR1 (neuropeptide S receptor 1)
- NR0B1 (nuclear receptor subfamily 0 group B member 1)
- NRXN1 (neurexin 1)
- NRXN3 (neurexin 3)
- NSD2 (nuclear receptor binding SET domain protein 2)
- NSMCE2 (NSE2 SUMO ligase component of SMC5/6 complex)
- NTAQ1 (N-terminal glutamine amidase 1)
- NUCKS1 (nuclear casein kinase and cyclin dependent kinase substrate 1)
- NVL (nuclear VCP like)
- ODAM (odontogenic, ameloblast associated)
- OSBPL10 (oxysterol binding protein like 10)

Gene list: PMC10330983-ab-22-0432-Supplementary-Table-11.pdf-58-NPR2 NPR2
Study: PMC10330983
